Organism: Mus musculus
Source: miEAA, miRPathDB GO Biological process mature

microRNAs (10):
- mmu-miR-135a-5p
- mmu-miR-135b-5p
- mmu-miR-142a-5p
- mmu-miR-1905
- mmu-miR-1936
- mmu-miR-23b-3p
- mmu-miR-34b-3p
- mmu-miR-501-5p
- mmu-miR-532-5p
- mmu-miR-582-5p

microRNA set: regulation of body fluid levels
